# intracellular triglyceride homeostasis

Organism: Macaca mulatta
Source: Gene Ontology annotations
Aspect: biological process
Evidence codes: IEA electronic annotation; ISS sequence or structural similarity

A homeostatic process involved in the maintenance of a steady state level of triglyceride within a cell.

Genes annotated directly (1):
- FUNDC2 (FUN14 domain containing 2): involved in, ISS

Genes annotated directly: involved in, IEA (7):
C1QTNF3, LDAH, SIRT1, DGAT2, PNPLA2, FITM2, NR1H4

Identifier: GO:0035356
Synonyms: cellular triglyceride homeostasis
Parent terms: is a intracellular chemical homeostasis; is a triglyceride homeostasis
